Organism: Mus musculus
Source: miEAA, miRWalk GO mature

microRNAs (4):
mmu-miR-155-5p, mmu-miR-425-5p, mmu-miR-136-5p, mmu-miR-26a-5p

microRNA set: GO0032452 histone demethylase activity
